Organism: Homo sapiens
Source: Harmonizome dataset HMDB Metabolites of Enzymes
Set type: metabolite
Association: protein-metabolite associations by manual literature curation
Measurement: association by literature curation

Genes (34):
APOA1, APOA4, APOA5, APOB, APOC3, APOE, CD36, CEL, CES1, CETP, CPT1A, CPT1B, CPT2, DGAT1, DGAT2, LIPA, LIPC, LIPE, LIPF, LIPG, LPL, MGLL, MOGAT1, MOGAT2, MOGAT3,
MTTP, P4HB, PLB1, PNLIP, PNLIPRP1, PNLIPRP2, PNPLA3, PNPLA4, SLC27A1

Set: TG(22:4(7Z,10Z,13Z,16Z)/20:4(5Z,8Z,11Z,14Z)/22:5(7Z,10Z,13Z,16Z,19Z))
Link: http://www.hmdb.ca/metabolites/HMDB54817
